Set: ELOVL4
Species: Homo sapiens
Database: Harmonizome dataset Pathway Commons Protein-Protein Interactions
Description: ELOVL fatty acid elongase 4. This gene encodes a membrane-bound protein which is a member of the ELO family, proteins which participate in the biosynthesis of fatty acids. Consistent with the expression of the encoded protein in photoreceptor cells of the retina, mutations and small deletions in this gene are associated with Stargardt-like macular dystrophy (STGD3) and autosomal dominant Stargardt-like macular dystrophy (ADMD), also referred to as autosomal dominant atrophic macular degeneration. [provided by RefSeq, Jul 2008] (NCBI Entrez Gene Database, 6785)
Link: http://www.ncbi.nlm.nih.gov/gene/6785
Set type: interacting protein
Association: protein-protein associations from low-throughput or high-throughput protein-protein interaction data
Measurement: association by data aggregation

Genes (3):
UBC CERS2 NRF1
